adiponectin-activated signaling pathway
Canis lupus familiaris, Gene Ontology annotations

The series of molecular signals initiated by adiponectin binding to its receptor on the surface of a cell, and ending with the regulation of a downstream cellular process, e.g. transcription.

Identifier: GO:0033211
Synonyms: adiponectin-mediated signalling pathway
Parent terms: is a hormone-mediated signaling pathway; is a cytokine-mediated signaling pathway
Aspect: biological process
Evidence codes: IBA biological aspect of ancestor; IEA electronic annotation

Genes annotated directly (1):
- ADIPOR2 (adiponectin receptor 2): involved in, IBA; IEA

Genes annotated directly: involved in, IEA (4):
- APPL2 (adaptor protein, phosphotyrosine interacting with PH domain and leucine zipper 2)
- PRKAA2 (protein kinase AMP-activated catalytic subunit alpha 2)
- KLHL12 (kelch like family member 12)
- APPL1 (adaptor protein, phosphotyrosine interacting with PH domain and leucine zipper 1)
